SLFN11
Homo sapiens, Harmonizome dataset Pathway Commons Protein-Protein Interactions

schlafen family member 11.  (NCBI Entrez Gene Database, 91607)

Link: http://www.ncbi.nlm.nih.gov/gene/91607
Set type: interacting protein
Association: protein-protein associations from low-throughput or high-throughput protein-protein interaction data
Measurement: association by data aggregation

Genes (14):
- RPA3 (replication protein A3)
- HSP90AA1 (heat shock protein 90 alpha family class A member 1)
- RPA2 (replication protein A2)
- NOTCH1 (notch receptor 1)
- CIAO2B (cytosolic iron-sulfur assembly component 2B)
- SOX2 (SRY-box transcription factor 2)
- CIAO1 (cytosolic iron-sulfur assembly component 1)
- HSP90AB1 (heat shock protein 90 alpha family class B member 1)
- MMS19 (MMS19 cytosolic iron-sulfur assembly component)
- ECT2 (epithelial cell transforming 2)
- UBC (ubiquitin C)
- BARD1 (BRCA1 associated RING domain 1)
- RPA1 (replication protein A1)
- RPAP1 (RNA polymerase II associated protein 1)
